Organism: Homo sapiens
Source: DSigDB
Evidence: PubChem bioassay activity

Targets (1):
- CYP1A2 (cytochrome P450 family 1 subfamily A member 2)

Compound: 6(5H)-Phenanthridinone
